Organism: Homo sapiens
Source: miEAA, NPInter mature

microRNAs (12):
hsa-miR-145-3p, hsa-miR-185-3p, hsa-miR-214-5p, hsa-miR-25-3p, hsa-miR-324-3p, hsa-miR-367-3p, hsa-miR-4306, hsa-miR-4644, hsa-miR-494-3p, hsa-miR-542-3p, hsa-miR-760, hsa-miR-92b-3p

microRNA set: NONHSAG028816
